# negative regulation of cytoplasmic translation

Organism: Canis lupus familiaris
Source: Gene Ontology annotations
Aspect: biological process
Evidence codes: IBA biological aspect of ancestor; IEA electronic annotation

Any process that stops, prevents or reduces the frequency, rate or extent of cytoplasmic translation.

Genes annotated directly (5):
- CPEB3 (cytoplasmic polyadenylation element binding protein 3): involved in, IBA; IEA
- CPEB2 (cytoplasmic polyadenylation element binding protein 2): involved in, IEA
- CPEB1 (cytoplasmic polyadenylation element binding protein 1): involved in, IEA
- PARP16 (poly(ADP-ribose) polymerase family member 16): involved in, IEA
- CPEB4 (cytoplasmic polyadenylation element binding protein 4): involved in, IBA; IEA

Further genes annotated to more specific terms (2):
DAPL1, A0A8I3P1P7

Identifier: GO:2000766
Parent terms: is a negative regulation of translation; is a regulation of cytoplasmic translation
Regulates: negatively regulates cytoplasmic translation
Child terms with annotated genes: cytosolic ribosome hibernation (2)
